Gene set: Purkinje cell layer of CbHCx
Species: Mus musculus
Database: Enrichr library Allen Brain Atlas
Set type: genes expressed above or below the brain average in a brain structure
Resource: http://www.brain-map.org/

Up-regulated or higher (301):
A2m, A4gnt, Ablim1, Acot2, Acsbg1, Adgrf2, Aff1, Ahr, Akt2, Alkbh4, Als2, AMELY, Ankrd53, Dao, Apex2, Appl2, Arap1, Arhgap31, Arhgap33, Arhgap5, Arl11, Asb2, Asph, Astn2, Atn1,
Atp2a3, Atp2b3, Atxn7l1, B3galnt2, B3gnt5, Bdkrb1, Bhlha9, Boc, Btg1, C15ORF27, C15ORF41, C1ORF21, C3ORF58, C9ORF131, Ca4, Cadm3, Card6, Casq2, Catsper1, Cbln1, Cbln3, CCL3L3, Cd300a, Cd37, Cd6,
Cdc42ep4, Cdh15, Cep295nl, Cep72, Cep76, Cercam, Chd7, Cherp, Chn2, Clec16a, Cnksr3, Col18a1, Corin, Coro2b, Creg1, Cxcr1, Dgkd, Dnajc3, Dnm3, Dpf3, Dusp5, Ebf1, En2, Erc1, Etv4,
Exph5, Fabp2, Fam107a, Fam107b, Fam117a, Fgf7, Foxa2, Foxh1, Foxp3, Foxp4, Frs2, Fshr, Gabra6, Galnt13, Gdf10, Gfm2, Git2, Gja5, Gng13, Gpr142, Gpr33, Gpr63, Gprc5c, Grid2, Grin2c,
Grm4, H4c16, Hbegf, Hcrtr2, Hepacam, Hey2, Hif3a, Hipk2, Hk2, Htr1b, Dap, Icmt, Iglon5, Il16, Il2rb, Impdh1, Inpp5b, Isx, ISY1-RAB43, Itpripl2, Kank2, Kcnc1, Kcnk10, Kcnt1, KIAA0247,
KIAA2026, Kitl, Klk4, Krt84, Lfng, Lgi4, Lgr4, Lgr6, Lhx1, Limd1, Lnx2, LOC100507656, Lrrc18, Lrrc32, Lta, Man2a2, Marchf4, Max, Mesp2, Mmp24, Mmp25, Mnat1, MORC2, Mpeg1, Mpp7,
Mpzl1, Ms4a13, Mst1r, Mtus1, Mybpc3, Myod1, Naa30, Nat8b-ps, Nbr1, Nckap5, Neurod1, Nfatc4, Nfe2, Nfia, Nherf1, Nipal4, Nobox, Npas3, Numb, Odf2, Olr1, Opn3, Or1n2, Or51b6, Otog,
P2ry6, Pag1, Paqr6, Patl1, Pax3, Pax6, Pcdhga8, Pcdhgb4, Pcdhgc3, Pcgf2, Pcp2, Pcsk6, Pde5a, Pelp1, Pepd, Pex10, Phactr4, Phc2, Pim1, Pitpnm1, Pkp3, Pla2g2e, Pla2g2f, Plxdc1, Podnl1,
Pon3, Pou5f1, Ppp6r2, Prdm16, Prex2, Prpf38b, Psd2, Pspc1, Ptch1, Ptprb, Ptprm, Ptprr, Ptprz1, Pxk, Pycr1, Rab43, Rasal3, Rbm20, Rcor2, Rdh11, Reln, Rgl3, Rnf43, Rps6ka1, Rtel1,
Rundc3b, Sebox, Sec14l2, Selenom, Serpinb9, Sh2d1b1, Ski, Slc16a11, Slc1a6, Slc20a2, Slc22a4, Slc35c1, Slc4a4, Slc9a3, Slc9a5, Smarcd2, Smc1b, Snai1, Snai2, Sned1, Snrk, Sox14, Sox6, Spatc1, Specc1,
Srgap2, Ssh2, St3gal2, St8sia2, Stap2, Stk17b, Stk32b, Strc, Syne1, Syvn1, Tbx10, Tcof1, Tex13a, Tex261, Them4, Timp4, Tjp2, Tmc8, Tmem109, Tmem145, Tmem154, Tmem174, Tmem177, Tmem234, Tmem91,
Tnc, Tor3a, Trim3, Triobp, Trpc3, Ttll5, Ubn2, Unc119b, Unk, Vim, Vwa5b1, Wiz, Wnt3, Wscd2, Zbtb46, Zfp219, Zfp36l1, Zfp488, Zfp641, Zfp687, Zfp82, Zfp846, Zhx3, Zic1, Zic2,
ZNF717

Down-regulated or lower (300):
Ralyl, Zcchc12, Klhdc8a, Eif2b5, Sh3glb2, Rpl6, Mest, Ddx39a, Nrsn1, Slc25a12, Ran, C12ORF50, Psma6, Eif3d, Hap1, Hsd17b11, Jam3, Cer1, Rpl15, Cit, Stx16, Wdr6, Hdac3, Mid2, Oscp1,
Stx7, Wdr47, Mycbp2, Tceal6, Shoc2, Ptprn, Stau2, Uchl1, Ap2m1, Pafah1b2, Rcn2, Rtn3, Ly6h, Plekhb2, Tmem126a, Fam50a, Syngr3, Tfcp2, Lrrc7, L1cam, Ntpcr, Spin1, Ube2o, Dhx9, Slc6a7,
C11ORF73, Scarb2, Col6a2, Elavl2, Enah, Psma7, Ipo4, Cab39, Cdh13, Creg2, HMP19, Cbln2, Fbxo3, Galns, Amotl1, Bhlhb9, Oprl1, Dpysl5, Pld3, Thap4, Stxbp6, Nop56, Ccdc124, Abcd1, Vstm2b,
Kidins220, Nsfl1c, Carmil3, Mapk11, Nap1l2, Nxf1, Chd5, Tsr2, Btrc, Stard4, Fdps, Esd, Fbxl2, Dbnl, Rasgrf1, Gtpbp4, Sumo1, Tdrd7, Rgs17, Snapc1, Neto1, Nxph1, Fcho1, Pcdh11x, Kdm5a,
Ppia, Ica1l, Htt, Erlin1, Wdr35, Usp11, Map6d1, Csmd3, Pink1, Nicn1, Dynll1, Ube2n, Drc3, Eipr1, Gabra3, Rpl37a, Flot2, Exosc5, Dpysl2, Elp3, Apc, Wrnip1, Tcea2, Snurf, Cstf2,
Rasa1, Slc22a17, Akt1, Gabrb3, Begain, Rpl27a, Marcksl1, Cacna2d1, Oaz1, Nfrkb, Arf5, Cox4i1, Fsd1, Copg2, Alg5, Evl, Rdx, Fbxw2, Cacna1b, Pfdn5, Gan, Cox7a2l, Rpl5, Chrm3, Sod1,
Pja1, Rps8, Rasgrf2, Zfyve16, Blvra, Swi5, Tubb2a, Rab27b, Stmn1, Csnk1e, Cox19, Rars1, Rps28, Cpne6, Galntl6, Keap1, Ube3a, Ttc3, Rpl8, Atxn7l3, Cd200, Fstl5, Pfn2, Nova1, Tmem179,
Snca, Pip4p1, Tceal9, Chrna2, Ugdh, Mospd3, Akap11, H2az1, FAM127C, ZNF483, Cdkn2c, Agl, Rnf168, Fam171b, Rps16, Pcdh19, Hdac11, Sntg1, Erh, Slc25a11, Nsun2, Tro, Tppp, Rpl35a, Lrp3,
Fbxo25, Pgrmc1, Atp6v1h, Prkacb, Rpl23, Pam, Sec61a2, Stard3nl, Mapk8ip3, Rps11, Cspg5, Rcan2, Etnk1, St8sia3, Txndc5, Rhob, Agpat4, Actr10, Arvcf, Hsf4, Tmx4, Rpl7a, Usp14, Matk, Cacna1h,
Col16a1, Fscn1, Bscl2, Nipal3, Resp18, Hirip3, Cct5, Trex1, Cacnb3, Capn7, Chrna7, Cmas, Ankrd10, Hectd2, Sart3, Nol6, Rps23, Irx3, Vgf, Scoc, Olfm2, Ubr4, Rab3c, Tbc1d14, Hsph1,
Eml2, Ankrd11, Zfp365, Uqcrc1, Sgsm1, Psmd1, Rnpep, Nme5, Cops6, Vsnl1, Enpp5, Ids, Zbtb1, Ylpm1, S100pbp, Zdbf2, Lta4h, Atp8b2, Chst1, Cdk9, Arhgap27, Atp13a2, Rps6, Grin3a, Rab2a,
Gpc1, Vcp, Anapc5, Cpsf2, Bmpr2, Pcsk1n, Robo1, Smurf1, Srp72, Anapc2, Trerf1, Bpgm, Rgs4, Rpl10, Crtac1, Necab2, Hk1, Trp53bp1, Ddhd1, Kif1a, Atp5mf, Fto, Atp6v1a, Sez6l2, Prmt1
